Regulator: mmu-miR-466d-3p
Species: Mus musculus
Database: RegNetwork

Targets (326):
Rnf180 Itpr1 Synj1 Pcf11 Tet2 Slc30a3 Ccdc25 Tmeff1 Lin28b Herpud1 Katnbl1 Ubap2 Thoc7 Pdzd8 Filip1l Eml1 Tcerg1 Mstn Kcmf1 Schip1 Lrrc8c Tasp1 BC003331 Pde3a Cdh2
Ier3 Edn1 Scoc Gucy1b1 Lhx8 Pck1 Tnfrsf4 Prkra B3gnt1 Zbtb44 Ccer1 Cbln2 Creb3 Xkr6 Ankrd1 Syne2 Mplkip Mat2b Eif2a Glipr2 Icam5 Sltm Pgm2l1 Cldn14 Gripap1
Spcs2 Cdk6 Timm10 Ppp6r1 Mpzl1 Dcaf12l2 Ciart Xdh Hspg2 Prpf40a Braf Dmrt2 Omg Slc10a7 Ankrd40 Tfg Pwwp3b Chn2 Atad1 Ubald1 Fbh1 Lsamp Msx2 Tmod2 Lrig3
Celsr3 Epha5 Agap3 Spink6 Cenpc1 Ngrn Pitpnb Tada1 Hoxd9 Pygm Pde4dip Tjp2 Magee1 Krit1 Rtn4 Tnfsf18 Dbx2 Faxc Rbm25 Ssbp1 Pttg1 Btaf1 Srgap3 Zfp182 Tmem161b
Qki Zfp644 Ctnnd2 Sec31a Pfdn4 AI854703 Slc41a3 Zfp503 Nfatc2ip Ube2t Il1b Nr3c2 Tc2n Rcn2 Nr1d2 Dock10 Smad6 Chmp4c Sorcs3 Il11ra2 Evx1 Styk1 Rnf220 Kbtbd8 Rev1
Kank1 Fmo2 Rbfox2 Arid4a Anapc4 Cnot2 Sp100 Nr4a1 Xpot Max Aurka Tpx2 Fam120c Ccnt2 BC034902 Samtor 2300009A05Rik Ttc5 Aplp1 Klf15 Cacna1g Slc4a4 Mettl24 Fubp1 Sec22b
Zmat2 Grk6 Slc17a1 C2cd5 Gabrb2 Cecr2 Apobec1 Clstn2 Tmem68 Gtf2h1 Irf1 Rbm26 Aip Snx16 Lin9 Prkag2 Il11ra1 Tank Secisbp2 Ckap5 Usp19 Srgn Npy6r Pdcd10 Emc7
Nampt Spry1 Phrf1 Hoxd1 Spin1 Dleu7 Hace1 Mllt11 Ddx10 Foxf2 Ubap2l Pdgfd Stard13 Sva Senp6 Tmtc1 Kansl1 Wif1 Usp25 Etaa1 Adgre4 Kcnip4 Chuk Cntn1 Nup58
Akap6 Elavl4 Chd5 Pdzrn3 Saxo6 Npm1 Rfx3 Gm10280 Olfml2b Cops4 Zbtb46 Arid3b Bmp5 Atl1 Pdgfa Rnf125 Trim42 Mon2 Pwwp2a Tnfrsf21 Shb Zfand6 St8sia3 Rnf19b Htra1
Nrp2 Dennd4c Mfsd2a Cdk5r1 Ccn3 Atf7ip Clptm1l Snip1 Atoh1 Arid1b Pcdh19 Depdc7 Gabpb2 Slc35f4 Cttnbp2 Fbxo4 Ssbp2 Tll1 Poc5 Lurap1l Fasl Abcc4 Pdgfrl Nup153 Dusp6
Mkrn3 Satb2 Fam135a Mpc1 Prrx2 Fhip1b Csnk2a1 Dbx1 Taf4b Shisal2b Sis Slc25a14 Slc22a16 Sbno2 Gtf2ird1 Spp1 Homer1 Topbp1 Cebpb Mtf2 Syf2 Sec23b Asph Zfp462 Dnajb9
Slc12a1 4933427D06Rik Umod Adam17 Cysltr1 Ccdc138 Blcap Gtf2b Tbc1d22b Lrrk2 Psg17 Zcchc12 Adra1b Ralgps2 Prr12 Slc4a7 Xlr4c Hdc Gata3 Dennd4a Tyr Gabra2 Cenpi Itgb3 Otc
Prss23 E2f5 Lpl Psg27 Rasl11a Gls2 Smim45 Slf2 Cask Col11a1 9330159F19Rik Lcorl Ptma Fxr2 Ythdf2 Prr32 Isl1 Slc4a1ap Sesn3 Arhgef10l Vat1 Mphosph6 Dcun1d4 Ift80 Gli1
Ift56
